# pigmented epithelial cell

Organism: Danio rerio
Source: FishEnrichr library Phenotype GeneRIF Predicted zscore
Set type: genes predicted for the term from their co-expression with genes already linked to it

Genes (68):
akt2 alcamb atp6v0ca bace2 cct2 cdh2 cers2b col18a1a cyp2aa9 ddx46 efnb2b ephb4a ephb4b fbn3 frem1b furina fzd7a gja4 gli1 gli2a gli2b gna13b gpc4 greb1 hars
hey2 hmcn2 hoxb1a iars1 igf2bp1 itgb8 jag1b kita klf6a krt8 lamb1a lzts2a mcoln1a mitfa mmp15b naca nme2b.1 nrarpa oca2 otx2a paics pmela pmelb psen1 psen2
ptch2 rab11a rpl5a rps19 sfrp5 shhb slc24a5 slc45a2 smarca4a sox10 supt5h tspan36 vangl2 wnt3a wnt5b wnt9a zbtb16a znf503
